Organism: Mus musculus
Source: Gene Ontology annotations
Aspect: molecular function
Evidence codes: EXP inferred from experiment; IBA biological aspect of ancestor; IDA direct assay; IEA electronic annotation; ISO sequence orthology; ISS sequence or structural similarity

Genes annotated directly (3):
- Dguok: enables, IBA
- Dck: enables, EXP PMID:7929097; IEA; ISS; IBA; 1 more
- Tk2: enables, IDA PMID:11023833; IEA; IBA; ISO

GO term: deoxycytidine kinase activity
Catalysis of the reaction: NTP + deoxycytidine = NDP + CMP.
Identifier: GO:0004137
Parent terms: is a deoxynucleoside kinase activity
